Organism: Homo sapiens
Source: miEAA, GO Annotations indirect mature

microRNAs (51):
- hsa-miR-766-5p
- hsa-miR-1226-3p
- hsa-miR-96-5p
- hsa-miR-421
- hsa-miR-192-5p
- hsa-miR-7109-5p
- hsa-miR-3121-3p
- hsa-miR-215-5p
- hsa-miR-155-5p
- hsa-miR-4318
- hsa-miR-378a-5p
- hsa-miR-484
- hsa-miR-6795-5p
- hsa-miR-6885-5p
- hsa-miR-1-3p
- hsa-miR-877-3p
- hsa-miR-20a-5p
- hsa-miR-5698
- hsa-miR-218-5p
- hsa-miR-335-5p
- hsa-miR-1303
- hsa-miR-34a-5p
- hsa-miR-4723-5p
- hsa-miR-711
- hsa-miR-3138
- hsa-miR-615-3p
- hsa-let-7b-5p
- hsa-miR-4635
- hsa-miR-4800-5p
- hsa-miR-92a-3p
- hsa-miR-885-5p
- hsa-miR-186-5p
- hsa-miR-331-3p
- hsa-miR-92b-3p
- hsa-miR-7114-5p
- hsa-miR-26a-2-3p
- hsa-miR-6825-5p
- hsa-miR-193b-3p
- hsa-miR-4252
- hsa-miR-6870-5p
- hsa-miR-760
- hsa-miR-744-5p
- hsa-miR-6887-5p
- hsa-miR-7111-5p
- hsa-miR-7106-5p
- hsa-miR-16-5p
- hsa-miR-570-3p
- hsa-miR-7706
- hsa-miR-124-3p
- hsa-miR-222-3p
- hsa-miR-328-5p

microRNA set: synaptonemal complex assembly (GO:0007130)
